Organism: Homo sapiens
Source: Rat Genome Database disease ontology annotations
Evidence codes: IAGP association of genotype and phenotype

Genes annotated directly (1):
- TTI2 (TELO2 interacting protein 2): IAGP from ClinVar; IAGP from OMIM; IAGP from ClinVar PMID:21937992; 3 more

Disease: autosomal recessive intellectual developmental disorder 39
An autosomal recessive intellectual developmental disorder that has material basis in homozygous mutation in the TTI2 gene on chromosome 8p12.
Identifier: DOID:0081204
Synonyms: Mental Retardation, Autosomal Recessive 39; MRT39; SEVERE INTELLECTUAL DISABILITY-SHORT STATURE-BEHAVIORAL ABNORMALITIES-FACIAL DYSMORPHISM SYNDROME; TTI2-RELATED CONDITION
Parent terms: is a autosomal recessive intellectual developmental disorder
